Organism: Homo sapiens
Source: Harmonizome dataset GO Biological Process Annotations 2023
Set type: biological process
Association: gene-biological process associations from curated gene annotations
Measurement: association by literature curation

Genes (39):
- INPP5K (inositol polyphosphate-5-phosphatase K)
- ZFP36L1 (ZFP36 like 1 zinc finger CCCH-type)
- HCN1 (hyperpolarization activated cyclic nucleotide gated potassium channel 1)
- AQP8 (aquaporin 8)
- STAT1 (signal transducer and activator of transcription 1)
- CFTR (CF transmembrane conductance regulator)
- SLC26A3 (solute carrier family 26 member 3)
- KCNE1 (potassium voltage-gated channel subfamily E regulatory subunit 1)
- AKAP9 (A-kinase anchoring protein 9)
- HCN4 (hyperpolarization activated cyclic nucleotide gated potassium channel 4)
- PDE2A (phosphodiesterase 2A)
- DGKQ (diacylglycerol kinase theta)
- SLC26A6 (solute carrier family 26 member 6)
- DUOX1 (dual oxidase 1)
- SLC5A5 (solute carrier family 5 member 5)
- CITED1 (Cbp/p300 interacting transactivator with ED-rich tail 1)
- RAPGEF2 (Rap guanine nucleotide exchange factor 2)
- RAPGEF1 (Rap guanine nucleotide exchange factor 1)
- RAPGEF3 (Rap guanine nucleotide exchange factor 3)
- RAP1B (RAP1B, member of RAS oncogene family)
- DUOX2 (dual oxidase 2)
- AQP9 (aquaporin 9)
- KCNQ1 (potassium voltage-gated channel subfamily Q member 1)
- DMTN (dematin actin binding protein)
- AKAP6 (A-kinase anchoring protein 6)
- HCN2 (hyperpolarization activated cyclic nucleotide gated potassium and sodium channel 2)
- AANAT (aralkylamine N-acetyltransferase)
- VGF (VGF nerve growth factor inducible)
- CRHBP (corticotropin releasing hormone binding protein)
- PKD2 (polycystin 2, transient receptor potential cation channel)
- EZR (ezrin)
- WT1 (WT1 transcription factor)
- AQP1 (aquaporin 1 (Colton blood group))
- HCN3 (hyperpolarization activated cyclic nucleotide gated potassium channel 3)
- AHR (aryl hydrocarbon receptor)
- RAP1BL (RAP1B like (pseudogene))
- IGFBP5 (insulin like growth factor binding protein 5)
- NDUFS4 (NADH:ubiquinone oxidoreductase subunit S4)
- RAP1A (RAP1A, member of RAS oncogene family)

Gene set: response to cAMP
Any process that results in a change in state or activity of a cell or an organism (in terms of movement, secretion, enzyme production, gene expression, etc.) as a result of a cAMP (cyclic AMP, adenosine 3',5'-cyclophosphate) stimulus. (Gene Ontology, GO_0051591)
Link: http://amigo.geneontology.org/amigo/term/GO_0051591
